Organism: Homo sapiens
Source: Alliance of Genome Resources disease annotations
Evidence codes: IAGP association of genotype and phenotype; IEA electronic annotation; IEP expression pattern

Associated genes (10):
- CYP11A1 (cytochrome P450 family 11 subfamily A member 1): marker via orthology, IEA based on Cyp11a1 (Rno)
- EDN1 (endothelin 1): marker via orthology, IEA based on Edn1 (Rno)
- HSD3B1 (hydroxy-delta-5-steroid dehydrogenase, 3 beta- and steroid delta-isomerase 1): marker via orthology, IEA based on Hsd3b1 (Rno)
- IL6 (interleukin 6): marker, IEP PMID:20221887
- KISS1R (KISS1 receptor): implicated, IAGP PMID:12944565
- LEP (leptin): implicated via orthology, IEA based on Lep (Rno)
- PRKG1 (protein kinase cGMP-dependent 1): marker via orthology, IEA based on Prkg1 (Rno)
- PROP1 (PROP paired-like homeobox 1): implicated, IAGP PMID:15941866
- STAR (steroidogenic acute regulatory protein): marker via orthology, IEA based on Star (Rno)
- TP53 (tumor protein p53): implicated via orthology, IEA based on Tp53 (Rno)

Further genes annotated to more specific terms (87):
- HROB (homologous recombination factor with OB-fold)
- STARD13 (StAR related lipid transfer domain containing 13)
- LARS2 (leucyl-tRNA synthetase 2, mitochondrial)
- GNRH1 (gonadotropin releasing hormone 1)
- PROK2 (prokineticin 2)
- TCF12 (transcription factor 12)
- LHB (luteinizing hormone subunit beta)
- ALPP (alkaline phosphatase, placental)
- ZFPM2 (zinc finger protein, FOG family member 2)
- CLPP (caseinolytic mitochondrial matrix peptidase proteolytic subunit)
- IL17RD (interleukin 17 receptor D)
- CHD7 (chromodomain helicase DNA binding protein 7)
- ALPI (alkaline phosphatase, intestinal)
- NUP107 (nucleoporin 107)
- FSHB (follicle stimulating hormone subunit beta)
- ERCC6 (ERCC excision repair 6, chromatin remodeling factor)
- NR2F2 (nuclear receptor subfamily 2 group F member 2)
- VDR (vitamin D receptor)
- SRY (sex determining region Y)
- HARS2 (histidyl-tRNA synthetase 2, mitochondrial)
- ALPL (alkaline phosphatase, biomineralization associated)
- FANCL (FA complementation group L)
- ANOS1 (anosmin 1)
- SOHLH1 (spermatogenesis and oogenesis specific basic helix-loop-helix 1)
- TACR3 (tachykinin receptor 3)
- PNPLA6 (patatin like domain 6, lysophospholipase)
- HSD17B4 (hydroxysteroid 17-beta dehydrogenase 4)
- RAB18 (RAB18, member RAS oncogene family)
- GNRHR (gonadotropin releasing hormone receptor)
- FLRT3 (fibronectin leucine rich transmembrane protein 3)
- FGF8 (fibroblast growth factor 8)
- KISS1 (KiSS-1 metastasis suppressor)
- SPRY4 (sprouty RTK signaling antagonist 4)
- RNF216 (ring finger protein 216)
- DLC1 (DLC1 Rho GTPase activating protein)
- TBC1D20 (TBC1 domain family member 20)
- ESR2 (estrogen receptor 2)
- ALK (ALK receptor tyrosine kinase)
- FEZF1 (FEZ family zinc finger 1)
- PHF6 (PHD finger protein 6)
- BMP15 (bone morphogenetic protein 15)
- SOX10 (SRY-box transcription factor 10)
- DHH (desert hedgehog signaling molecule)
- ERAL1 (Era like 12S mitochondrial rRNA chaperone 1)
- HARS1 (histidyl-tRNA synthetase 1)
- EIF2S3B (eukaryotic translation initiation factor 2 subunit gamma B)
- LMNA (lamin A/C)
- DCAF17 (DDB1 and CUL4 associated factor 17)
- SOX9 (SRY-box transcription factor 9)
- PNPLA7 (patatin like domain 7, lysophospholipase)
- WDR11 (WD repeat domain 11)
- FSHR (follicle stimulating hormone receptor)
- TAC3 (tachykinin precursor 3)
- FGFR1 (fibroblast growth factor receptor 1)
- ALPG (alkaline phosphatase, germ cell)
- IGFBP3 (insulin like growth factor binding protein 3)
- PROKR2 (prokineticin receptor 2)
- POLR3A (RNA polymerase III subunit A)
- STARD8 (StAR related lipid transfer domain containing 8)
- MAP3K1 (mitogen-activated protein kinase kinase kinase 1)
- DUSP6 (dual specificity phosphatase 6)
- RAB3GAP2 (RAB3 GTPase activating non-catalytic protein subunit 2)
- CUL4B (cullin 4B)
- TSPYL1 (TSPY like 1)
- TWNK (twinkle mtDNA helicase)
- DHX37 (DEAH-box helicase 37)
- EIF2S3 (eukaryotic translation initiation factor 2 subunit gamma)
- PSMC3IP (PSMC3 interacting protein)
- NHLH2 (nescient helix-loop-helix 2)
- ZSWIM7 (zinc finger SWIM-type containing 7)
- NDNF (neuron derived neurotrophic factor)
- SEMA3A (semaphorin 3A)
- MCM9 (minichromosome maintenance 9 homologous recombination repair factor)
- DAP3 (death associated protein 3)
- NR0B1 (nuclear receptor subfamily 0 group B member 1)
- NR5A1 (nuclear receptor subfamily 5 group A member 1)
- NSMF (NMDA receptor synaptonuclear signaling and neuronal migration factor)
- IGF1 (insulin like growth factor 1)
- FGF17 (fibroblast growth factor 17)
- RAB3GAP1 (RAB3 GTPase activating protein catalytic subunit 1)
- SPIDR (scaffold protein involved in DNA repair)
- AKR1C2 (aldo-keto reductase family 1 member C2)
- MRPS22 (mitochondrial ribosomal protein S22)
- CBX2 (chromobox 2)
- HS6ST1 (heparan sulfate 6-O-sulfotransferase 1)
- ATRX (ATRX chromatin remodeler)
- AKR1C4 (aldo-keto reductase family 1 member C4)

Disease: hypogonadism
A gonadal disease that is characterized by diminished functional activity of the gonads.
Identifier: DOID:1924
Synonyms: hypergonadotropic hypogonadism
Parent terms: is a gonadal disease
Child terms with annotated genes: Borjeson-Forssman-Lehmann syndrome (1); Warburg micro syndrome (4); hypomyelinating leukodystrophy 7 (1); MEHMO syndrome (2); syndromic X-linked intellectual disability Cabezas type (1); X-linked intellectual disability-hypotonic facies syndrome-1 (1); hypogonadotropic hypogonadism (33); Boucher-Neuhauser syndrome (2); De Sanctis-Cacchione syndrome (1); Woodhouse-Sakati syndrome (1); gonadal dysgenesis (45); eunuchism (2); Martsolf Syndrome (1)
